Iberdomide
Homo sapiens, Probes & Drugs

Targets (12):
- CCL3 (C-C motif chemokine ligand 3): biochemical pActivity 7.55
- CRBN (cereblon): binding agent, inhibitor; biochemical pActivity 7.22; cellular pActivity 7.56
- CSF2 (colony stimulating factor 2): biochemical pActivity 8.66
- CUL4A (cullin 4A): modulator; drug target
- DDB1 (damage specific DNA binding protein 1): biochemical pActivity 7.77
- IKZF1 (IKAROS family zinc finger 1): cellular pActivity 9.0
- IKZF3 (IKAROS family zinc finger 3): cellular pActivity 9.3
- IL1B (interleukin 1 beta): biochemical pActivity 9.34; cellular pActivity 9.34
- IL6 (interleukin 6): biochemical pActivity 8.42
- MDC1 (mediator of DNA damage checkpoint 1): biochemical pActivity 8.68
- RBX1 (ring-box 1): modulator; drug target
- TNF (tumor necrosis factor): biochemical pActivity 9.23; cellular pActivity 9.23
